# GRK3 (G protein-coupled receptor kinase 3)

Organism: Homo sapiens
Source: KEA3, PTMsigDB library
Content: substrates from PTMsigDB

Substrates (5):
ADRB2, CCR5, OPRL1, SSTR2, TBXA2R
